# regulation of modification of postsynaptic actin cytoskeleton

Organism: Gallus gallus
Source: Gene Ontology annotations
Aspect: biological process
Evidence codes: IEA electronic annotation

Any process that modulates the frequency, rate or extent of modification of postsynaptic actin cytoskeleton.

Genes annotated directly (1):
- CYFIP1 (cytoplasmic FMR1 interacting protein 1): involved in, IEA

Identifier: GO:1905274
Synonyms: regulation of postsynaptic actin cytoskeleton remodelling
Parent terms: is a regulation of modification of postsynaptic structure
Regulates: regulates modification of postsynaptic actin cytoskeleton
